Set: positive regulation of apoptotic process involved in development (GO:1904747)
Species: Caenorhabditis elegans
Database: WormEnrichr library GO Biological Process 2018
Set type: genes annotated to a Gene Ontology biological process

Genes (9):
ced-1, ced-6, ced-3, ced-7, csp-2, ced-4, csp-3, csp-1, egl-1
